Organism: Homo sapiens
Source: miEAA, miRBase Seed family mature

microRNAs (2):
hsa-miR-129-2-3p, hsa-miR-129-1-3p

microRNA set: AGCCCUU
